# single-stranded DNA 3'-5' DNA exonuclease activity

Organism: Xenopus laevis
Source: Gene Ontology annotations
Aspect: molecular function
Evidence codes: IEA electronic annotation; ISS sequence or structural similarity

Catalysis of the sequential cleavage of mononucleotides from a free 3' terminus of a single-stranded DNA molecule.

Genes annotated directly (3):
- exd2.L (exonuclease 3'-5' domain containing 2 L homeolog): enables, IEA
- exd2.S (exonuclease 3'-5' domain containing 2 S homeolog): enables, IEA
- tatdn3.L (TatD DNase domain containing 3 L homeolog): enables, ISS

Identifier: GO:0008310
Synonyms: single-stranded DNA 3'-5' exodeoxyribonuclease activity
Parent terms: is a 3'-5'-DNA exonuclease activity; is a single-stranded DNA exodeoxyribonuclease activity
